Organism: Caenorhabditis elegans
Source: Gene Ontology annotations
Aspect: molecular function
Evidence codes: IBA biological aspect of ancestor; ISS sequence or structural similarity

Genes annotated directly (2):
- C15B12.1: enables, IBA; ISS PMID:10642506
- C15B12.8 (sarcosine oxidasee (formaldehyde-forming)): enables, IBA

GO term: L-pipecolate oxidase activity
Catalysis of the reaction: L-pipecolate + O2 = 2,3,4,5-tetrahydropyridine-2-carboxylate + H2O2 + H+. Delta1-piperideine-6-carboxylate is also known as 2,3,4,5-tetrahydropyridine-2-carboxylate.
Identifier: GO:0050031
Parent terms: is a oxidoreductase activity, acting on the CH-NH group of donors, oxygen as acceptor
